positive regulation of sodium ion export across plasma membrane (GO:1903278)
Homo sapiens, miEAA, GO Annotations indirect mature

microRNAs (118):
hsa-miR-6778-3p hsa-miR-7843-5p hsa-miR-6807-5p hsa-miR-654-5p hsa-miR-3202 hsa-miR-186-5p hsa-miR-362-3p hsa-miR-6735-5p hsa-miR-365a-5p hsa-miR-1234-3p hsa-miR-922 hsa-miR-3199 hsa-miR-671-5p hsa-miR-520d-3p hsa-miR-4747-5p hsa-miR-302c-3p hsa-miR-520e-3p hsa-miR-3180-3p hsa-miR-6880-5p hsa-miR-329-3p hsa-miR-4725-3p hsa-miR-5695 hsa-miR-4271 hsa-miR-526b-3p hsa-miR-20a-5p
hsa-miR-520a-3p hsa-miR-4707-3p hsa-miR-519d-5p hsa-miR-548au-3p hsa-miR-4438 hsa-miR-3179 hsa-miR-4467 hsa-miR-411-3p hsa-miR-4514 hsa-miR-6843-3p hsa-miR-373-3p hsa-miR-3178 hsa-miR-3682-5p hsa-miR-4436b-3p hsa-miR-4697-5p hsa-miR-3665 hsa-miR-6516-3p hsa-miR-25-5p hsa-miR-17-5p hsa-miR-365b-5p hsa-miR-5571-5p hsa-miR-658 hsa-miR-520g-3p hsa-miR-106a-5p hsa-miR-6848-3p
hsa-miR-520h hsa-miR-323a-5p hsa-miR-1272 hsa-miR-302b-3p hsa-miR-1299 hsa-miR-3180 hsa-miR-8052 hsa-miR-6757-3p hsa-miR-1322 hsa-miR-875-3p hsa-miR-1228-3p hsa-miR-6805-5p hsa-miR-515-5p hsa-miR-150-5p hsa-miR-2467-3p hsa-miR-6128 hsa-miR-186-3p hsa-miR-6879-5p hsa-miR-6780b-5p hsa-miR-4724-5p hsa-miR-218-5p hsa-miR-629-3p hsa-miR-5589-5p hsa-miR-519d-3p hsa-miR-4488
hsa-miR-335-5p hsa-miR-100-5p hsa-miR-7107-5p hsa-miR-1197 hsa-miR-520b-3p hsa-miR-760 hsa-miR-3196 hsa-miR-302e hsa-miR-935 hsa-miR-512-3p hsa-miR-6786-5p hsa-miR-93-5p hsa-miR-7151-3p hsa-miR-3960 hsa-miR-2110 hsa-miR-196a-3p hsa-miR-4257 hsa-miR-519e-5p hsa-miR-372-3p hsa-miR-541-3p hsa-miR-4731-5p hsa-miR-6853-5p hsa-miR-5196-5p hsa-miR-6816-5p hsa-miR-302a-3p
hsa-miR-520c-3p hsa-miR-7-5p hsa-miR-4761-5p hsa-miR-513b-3p hsa-miR-1237-5p hsa-miR-4632-5p hsa-miR-302d-3p hsa-miR-106b-5p hsa-miR-8072 hsa-miR-379-3p hsa-miR-192-5p hsa-miR-20b-5p hsa-miR-4692 hsa-miR-4688 hsa-miR-6828-5p hsa-miR-6847-5p hsa-miR-3171 hsa-miR-6079
